Organism: Saccharomyces cerevisiae
Source: TFLink, small- and large-scale evidence

Targets (392):
GDI1, ERP2, GPA2, PBI2, NTG1, ATP25, BMT6, HTB2, DBR1, ISD11, ARO8, RRT12, NUP120, HHF1, TY1A-DR2, PDR5, YLH47, RPT2, STE20, HKR1, CAR1, SLU7, PSA1, GPH1, HEM4,
VPH2, FAR3, SMC2, PGM1, MFM1, UTP9, ANP1, MET16, SNA2, IRC16, MSS1, RPL21A, HHT1, GRS1, THI20, TIF4631, PSH1, TRP3, SLO1, AIM24, PPH21, THI21, GRX3, PET9, ACH1,
MLH2, TAL1, GPM1, RPS28B, AGP1, MCM3, PGS1, DCV1, TY1A-GR3, DPH6, TPS1, PNG1, SER3, FPR4, RRT8, PCL8, RPA14, STP22, BAG7, DDR2, GLG2, ALT2, MCM22, ENV9, UTR5,
PFS1, DIA4, UBC8, SLA1, SWA2, MRP4, SOV1, PMP1, TY1B-PR3, CUE5, LNP1, MSP1, PRK1, RGI2, CDC14, PHO4, TY2B-DR1, BMT5, VPS8, FLO8, MIM1, RAS2, TOM71, TSR4, PDS5,
IMD3, UTH1, URE2, ALD2, VHS2, CYR1, UBA1, PRP6, HTA2, ASN2, MUD1, TGL2, TY1B-DR4, RRG1, MRPL3, UGA4, CRH1, VPS71, PMT7, URA10, YOP1, BUD31, PUB1, YAP3, DFR1,
KEX1, ADK1, DUR1, TRX1, TAF3, MF(ALPHA)2, ERI1, COG2, DAD1, NUP192, VMA9, TUB3, FLX1, CLB6, TY1A-OR, IMG1, VOA1, MSH4, TY1B-MR1, DSC3, TY1A-NL1, MVP1, PPT1, MDM1, ERV14,
SBA1, TY1A-MR2, YCS4, FMP25, MMS21, TY4A-H, POL32, RPS6A, AFT1, RPS19B, ARC35, PCL10, MRPS12, CTK2, TY1A-ML2, EFB1, ATG11, RPL33B, MDM31, MAD3, CDC55, ACT1, SWC3, RPA34, TY1A-MR1,
GCD6, CAF40, GLD1, COQ6, APS3, TFA2, NOC4, LYS4, URA4, SPO19, TYW3, HYP2, DIA3, PRD1, CHO2, HYM1, CDC42, PUF2, KCC4, DUF1, DCD1, ADE5, TY1A-DR5, JIP5, SRL1,
GEP5, UTP20, RIM2, LAG2, RSF2, TY2A-F, CWP2, TY2A-DR1, CBK1, SOP4, INH1, RTN1, HIT1, FYV5, TIP1, SEC59, MEP3, BUR6, KTI11, RPL33A, SOL3, SPE1, NUP188, SPO77, CWH43,
RPS15, SMK1, TY1B-NL1, TDA9, GLN1, ASN1, CTR2, TY1A-PL, TY1A-PR3, MIC19, RPA135, PEX27, GPM2, MLH3, NUT1, TY1B-ML1, CHA4, ADE16, CTF8, HOM2, EDS1, SLP1, HIS2, RPC17, MRPL28,
MAD1, TY4B-H, OM14, BUD20, DIA2, SNQ2, ASI1, ERG25, GND2, FCF1, SPO24, SHU1, SRF1, GAL11, NMA1, OCH1, PMD1, TY1B-DR5, SUA5, PDR12, TEN1, RNP1, TY1A-DR4, AGX1, PTR3,
PCK1, RKR1, TY1B-DR3, TY1B-MR2, SNX4, RPL21B, AFR1, ISC10, API2, FAS1, MTC7, PLN1, TY1A-DR3, TY1B-ML2, PRM8, BCH2, SPE2, SGT2, KRR1, AGA2, ATP18, TEM1, MDM38, SPO74, REC8,
TMA10, RAD18, TY3A-G, PTP3, MTO1, CCS1, YKU70, KRE6, NVJ2, FSF1, YOX1, PSF1, POL5, CTO1, SSM4, OPI11, FDO1, TIM13, GIP4, FBP1, SEM1, TY2A-OR1, ADY2, CAC2, AIM36,
UTP22, ATG41, MCD4, SUR2, ATG23, PEX25, AGE1, NNK1, RSC30, BOP3, MNL2, SUN4, TIP41, PHO23, AIM34, MIP6, LDB16, SNF12, TY1A-A, TY2B-F, TY3B-G, PIB1, RPS8A, ERG13, PTC1,
NBL1, SEC7, AAT2, CMP2, PMA1, SGO1, RRP40, SBP1, AMD2, TY1A-ML1, TY1B-OR, ASP1, AIM29, TY2B-OR1, YTM1, TY1B-PL, ARO3, NOT5, UBP5, CDC26, ATP1, CLU1, HAA1, UBP9, FAA1,
CSI2, SCW4, COG8, ENT5, DBP6, CPR1, MNT3, UBX6, TCM62, MIS1, MDV1, SIS2, TY1B-GR3, ECM3, YGK1, PRE6, RCF2

Transcription factor: YTH1 (cleavage polyadenylation factor RNA-binding subunit YTH1)
